# cytosolic ribosome hibernation

Organism: Homo sapiens
Source: Gene Ontology annotations
Aspect: biological process
Evidence codes: IBA biological aspect of ancestor; IDA direct assay; IEA electronic annotation; ISS sequence or structural similarity

A cellular process that results in the silencing of ribosomes in quiescent cells. Quiescence takes place when cells encounter unfavorable conditions and cease to grow in bacteria and yeast. It also takes place in some specialized cells in higher eukaryotes, such as eggs. Ribosomes in a hibernation state are kept silent via association with proteins with inhibitory and protective functions.

Genes annotated directly (4):
- DAPL1 (death associated protein like 1): involved in, ISS; IBA
- DAP (death associated protein): involved in, IBA
- SERBP1 (SERPINE1 mRNA binding protein 1): involved in, IDA PMID:36691768; IEA
- HABP4 (hyaluronan binding protein 4): involved in, ISS

Identifier: GO:0141014
Synonyms: ribosome hibernation
Parent terms: is a negative regulation of cytoplasmic translation
